Organism: Caenorhabditis elegans
Source: WormEnrichr library Phenotypes WormBase 2018
Set type: genes associated with a phenotype

Genes (46):
- air-1 (Aurora kinase)
- aos-1 (SUMO-activating enzyme subunit aos-1)
- atad-3 (ATPase family AAA domain-containing protein 3)
- cdl-1 (Histone RNA hairpin-binding protein)
- cogc-6 (Conserved oligomeric Golgi complex subunit 6)
- cyb-3 (G2/mitotic-specific cyclin-B3)
- cye-1 (G1/S-specific cyclin-E)
- cyk-4 (Rac GTPase-activating protein 1)
- cyp-31A2 (CYtochrome P450 family)
- dao-5 (Nucleolar protein dao-5)
- dli-1 (Dynein light intermediate chain)
- dyn-1 (Dynamin)
- eftu-2 (Tr-type G domain-containing protein)
- goa-1 (Guanine nucleotide-binding protein G(o) subunit alpha)
- gpa-16 (Guanine nucleotide-binding protein alpha-16 subunit)
- gpr-1 (G-protein regulator 1)
- gpr-2 (G-protein regulator 2)
- him-10 (Kinetochore protein Nuf2 homolog)
- klp-10 (pseudo)
- klp-18 (Kinesin motor domain-containing protein)
- knl-2 (Kinetochore null protein 2)
- let-99 (Protein let-99)
- lin-5 (Spindle apparatus protein lin-5)
- lrg-1 (pseudo)
- lrr-1 (PIF1/LRR1 pleckstrin homology domain-containing protein)
- mex-6 (Zinc finger protein mex-6)
- npp-1 (Nucleoporin Nup54 alpha-helical domain-containing protein)
- par-1 (Serine/threonine-protein kinase par-1)
- par-2 (RING-type domain-containing protein)
- par-3 (PDZ domain-containing protein;Partitioning defective protein 3)
- par-5 (14-3-3 domain-containing protein;14-3-3-like protein 1)
- pid-3 (Protein pid-3)
- puf-3 (PUM-HD domain-containing protein)
- ran-1 (GTP-binding nuclear protein ran-1)
- ran-3 (Regulator of chromosome condensation)
- rfc-3 (Replication factor C subunit 3)
- rpn-9 (26S proteasome non-ATPase regulatory subunit 13)
- rsa-1 (Serine/threonine-protein phosphatase 2A regulatory subunit rsa-1)
- spd-5 (Spindle-defective protein 5)
- T04A8.7 (1,4-alpha-glucan branching enzyme)
- taf-5 (Transcription initiation factor TFIID subunit 5)
- tbg-1 (Tubulin gamma chain)
- wdr-20 (WD repeat-containing protein 20 homolog;WD_REPEATS_REGION domain-containing protein)
- Y53F4B.40 (pseudo)
- ZK1127.5 (putative RNA 3'-terminal phosphate cyclase-like protein)
- zyg-11 (Early embryogenesis protein zyg-11)

Gene list: P0 spindle position defective early emb WBPhenotype:0001105
